GO term: nuclear SCF ubiquitin ligase complex
Species: Schizosaccharomyces pombe
Database: Gene Ontology annotations
Description: A ubiquitin ligase complex, located in the nucleus, in which a cullin from the Cul1 subfamily and a RING domain protein form the catalytic core; substrate specificity is conferred by a Skp1 adaptor and an F-box protein. SCF complexes are involved in targeting proteins for degradation by the proteasome. The best characterized complexes are those from yeast and mammals (with core subunits named Cdc53/Cul1, Rbx1/Hrt1/Roc1).
Identifier: GO:0043224
Synonyms: nuclear cullin complex; nuclear SCF complex; nuclear Skp1/Cul1/F-box protein complex
Parent terms: is a nuclear ubiquitin ligase complex; is a SCF ubiquitin ligase complex
Aspect: cellular component
Evidence codes: IDA direct assay; ISO sequence orthology

Genes annotated directly (6):
- pop1 (cullin 1 adaptor protein Pop1): part of, ISO
- skp1 (SCF ubiquitin ligase complex subunit Skp1): part of, IDA PMID:25165823
- fbh1 (DNA helicase I, ubiquitin ligase F-box adaptor Fbh1): part of, IDA PMID:25165823
- cul1 (cullin 1): part of, IDA PMID:25165823
- rbx1 (SCF ubiquitin ligase complex subunit Rbx1): part of, IDA PMID:25165823
- pop2 (F-box/WD repeat protein Pop2): part of, ISO
